Organism: Danio rerio
Source: Gene Ontology annotations
Aspect: biological process
Evidence codes: IGI genetic interaction

Genes annotated directly (3):
- tlr4bb (toll-like receptor 4b, duplicate b): acts upstream of or within, IGI with ZFIN:ZDB-CRISPR-260116-4, ZFIN:ZDB-CRISPR-260116-5, ZFIN:ZDB-CRISPR-260116-6 PMID:41383593
- tlr4ba (toll-like receptor 4b, duplicate a): acts upstream of or within, IGI with ZFIN:ZDB-CRISPR-260116-4, ZFIN:ZDB-CRISPR-260116-5, ZFIN:ZDB-CRISPR-260116-6 PMID:41383593
- tlr4al (toll-like receptor 4a, like): acts upstream of or within, IGI with ZFIN:ZDB-CRISPR-260116-4, ZFIN:ZDB-CRISPR-260116-5, ZFIN:ZDB-CRISPR-260116-6 PMID:41383593

GO term: response to platinum ion
Any process that results in a change in state or activity of a cell or an organism (in terms of movement, secretion, enzyme production, gene expression, etc.) as a result of a platinum stimulus.
Identifier: GO:0070541
Synonyms: response to platinum
Parent terms: is a response to metal ion
